Relations of Homo sapiens GRK6 in MSigDB transcription factor motif sets, through Pathway Commons

GRK6 has its expression controlled by CREB1; E4F1; FOXF2; GATA1; GFI1; GTF3A; HIF1A; HOXA3; MAFG; MAZ; MSX1; MYC; MYCN; MYOD1; NFE2L1; PAX4; POU1F1; SP1; SRF; TP53; ZEB1.